Organism: Mus musculus
Source: singleCellBase
Tissue: Lung

Markers, PMID 30283141 (4):
Pdgfra, Pdgfrb, syndecan4, Thbs1

Markers, PMID 31321669 (3):
- Acta2 (actin alpha 2, smooth muscle, aorta)
- Col1a1 (collagen, type I, alpha 1)
- S100a4 (S100 calcium binding protein A4)

Markers, PMID 31840053 (36):
Mgp, Gpc3, Gpx3, Tagln, Acta2, Col13a1, Myh11, Gsn, Msln, Ifitm3, Igfbp6, Pde5a, Gucy1a1, Pdzd2, Macf1, Cox4i2, Hsd11b1, Ppp1r14a, pl, Nkain4, Arhgap42, Eln, C4b, Fhl1, Dcn,
Trpc6, Sox5, Lgals1, Gpm6a, Igfbp5, Ltbp1, Upk1b, Col1a2, Col1a1, Col14a1, Col3a1

Markers, PMID 32317643 (3):
Cdh11, Pdgfra, Tcf21

Markers, PMID 32414917 (1):
- Cdh1 (cadherin 1)

Cell type: Mesenchymal cells, Lung
Papers: Single-cell transcriptomics of 20 Mouse organs creates a Tabula Muris | Single-cell RNA sequencing profiling of the effects of aging on alveolar stem cells | Single-cell connectomic analysis of adult mammalian lungs | Collagen-producing lung cell atlas identifies multiple subsets with distinct localization and relevance to fibrosis | Redundant and additive functions of the four Lef/Tcf transcription factors in lung epithelial progenitors
